Organism: Mus musculus
Source: Mouse Genome Informatics, Mammalian Phenotype annotations of single-gene genotypes

Genes whose perturbation gives this phenotype (8):
- Adh7 (alcohol dehydrogenase 7 (class IV), mu or sigma polypeptide): Adh7<tm1Gdu>/Adh7<tm1Gdu> PMID:21075145
- Esr2 (estrogen receptor 2 (beta)): Esr2<tm1Unc>/Esr2<tm1Unc> PMID:11226319
- Gpr37 (G protein-coupled receptor 37): Gpr37<tm2Gtva>/Gpr37<tm2Gtva> PMID:15218106
- Hdc (histidine decarboxylase): Hdc<tm1Nagy>/Hdc<tm1Nagy> PMID:24411733; Hdc<tm1Nagy>/Hdc<+> PMID:24411733
- Nr4a2 (nuclear receptor subfamily 4, group A, member 2): Nr4a2<tm1Omc>/Nr4a2<tm1Omc> PMID:9520484
- Pcdha: Pcdha<tm3Tyag>/Pcdha<tm3Tyag> PMID:19625505
- Ppargc1a (peroxisome proliferative activated receptor, gamma, coactivator 1 alpha): Ppargc1a<tm1Dpk>/Ppargc1a<tm1Dpk> PMID:32439544
- Spp1 (secreted phosphoprotein 1): Spp1<tm1Blh>/Spp1<tm1Blh> PMID:17188882

Further genes annotated to more specific terms (11):
Vps35, Hyou1, Pla2g6, Trappc9, Cntnap4, Prkn, Hipk2, Il6, Park7, Pitx3, Kcnj6

Phenotype: abnormal substantia nigra morphology
any structural anomaly of the layer of grey substance that separates the posterior parts of the cerebral peduncles (tegmentum mesencephali) from the anterior parts; it normally includes a posterior compact part with many pigmented cells (pars compacta) and an anterior reticular part whose cells contain little pigment (pars reticularis)
Identifier: MP:0000836
Synonyms: abnormal locus niger morphology; abnormal nucleus niger morphology
Parent terms: is a abnormal midbrain morphology; is a abnormal basal ganglion morphology
Child terms with annotated genes: abnormal substantia nigra pars compacta morphology (9); abnormal substantia nigra size (4)
